# Costello syndrome

Organism: Rattus norvegicus
Source: Rat Genome Database disease ontology annotations
Evidence codes: ISO sequence orthology; ISS sequence or structural similarity

A RASopathy characterized by craniofacial dysmorphology, cardiac defects, mild mental retardation, and high birth weight followed by a failure to thrive and developmental delays.

Genes annotated directly (8):
- Map2k1 (mitogen activated protein kinase kinase 1): ISO from CTD PMID:17703371
- Braf (B-Raf proto-oncogene, serine/threonine kinase): ISO from CTD PMID:17703371; ISO from ClinVar PMID:25741868
- Map2k2 (mitogen activated protein kinase kinase 2): ISO from CTD PMID:17703371
- Lrrc56 (leucine rich repeat containing 56): ISO from ClinVar PMID:11150980; ISO from ClinVar PMID:12835555; ISO from ClinVar PMID:16170316; 2 more
- Ptpn11 (protein tyrosine phosphatase, non-receptor type 11): ISO from CTD PMID:17703371
- Spred1 (sprouty-related, EVH1 domain containing 1): ISO from ClinVar PMID:28492532
- Hras (HRas proto-oncogene, GTPase): ISO from OMIM; ISO PMID:16170316; ISO PMID:16881968; 4 more
- Kras (KRAS proto-oncogene, GTPase): ISO from CTD PMID:17468812

Identifier: DOID:0050469
Synonyms: CSTLO; faciocutaneoskeletal syndrome; faciocutaneoskeletal syndromes; FCS syndrome; FCS syndromes
Parent terms: is a autosomal dominant disease; is a RASopathy; is a Multiple Abnormalities; is a Craniofacial Abnormalities
